Organism: Canis lupus familiaris
Source: Gene Ontology annotations
Aspect: molecular function
Evidence codes: IEA electronic annotation

Genes annotated directly (2):
- A0A8I3S594: enables, IEA
- A0A8I3NL68: enables, IEA

GO term: bent DNA binding
Binding to DNA in a bent conformation.
Identifier: GO:0003681
Parent terms: is a DNA binding
